corpora quadrigemina
Mus musculus, Alliance of Genome Resources curated wild-type expression

Identifier: EMAPA:36556
Parent terms: part of tectum
Child terms with annotated genes: superior colliculus (1410); inferior colliculus (1511)
Aspect: anatomical structure
Further genes annotated only to more specific terms: 1673

Genes expressed here (4):
- Chac1 (ChaC, cation transport regulator 1): (TS28, western) PMID:22445366
- Ntn4 (netrin 4): (TS28, RT-PCR) PMID:11038171
- Sema3f (sema domain, immunoglobulin domain (Ig), short basic domain, secreted, (semaphorin) 3F): (TS22, RNA in situ) PMID:9875739
- Sema4f (sema domain, immunoglobulin domain (Ig), TM domain, and short cytoplasmic domain): (TS27, immunohistochemistry) PMID:21945643
